Organism: Mus musculus
Source: miEAA, GO Annotations indirect mature

microRNAs (25):
mmu-miR-1192, mmu-miR-124-3p, mmu-miR-125b-5p, mmu-miR-141-3p, mmu-miR-145a-5p, mmu-miR-199a-5p, mmu-miR-19a-3p, mmu-miR-200a-3p, mmu-miR-2136, mmu-miR-23a-3p, mmu-miR-23b-3p, mmu-miR-296-3p, mmu-miR-298-5p, mmu-miR-31-5p, mmu-miR-335-3p, mmu-miR-34b-5p, mmu-miR-351-5p, mmu-miR-375-3p, mmu-miR-466d-5p, mmu-miR-466i-5p, mmu-miR-466k, mmu-miR-466l-5p, mmu-miR-495-3p, mmu-miR-743a-3p, mmu-miR-743b-3p

microRNA set: negative regulation of alkaline phosphatase activity (GO:0010693)
